Organism: Rattus norvegicus
Source: Rat Genome Database disease ontology annotations
Evidence codes: ISO sequence orthology

Genes annotated directly (1):
- Tnxb (tenascin XB): ISO from CTD; ISO from OMIM; ISO from ClinVar PMID:11642233

Disease: Ehlers-Danlos syndrome classic-like 1
An Ehlers-Danlos syndrome that is characterized by hyperextensible skin, hypermobile joints, and tissue fragility and that has material basis in omozygous or heterozygous mutation in the tenascin-XB gene (TNXB) on chromosome 6p21.
Identifier: DOID:0080731
Synonyms: EDSCLL; EDS due to TNX deficiency; Ehlers-Danlos-like syndrome due to tenascin-X deficiency; Ehlers-Danlos syndrome caused by tenascin-X deficiency; Ehlers-Danlos syndrome, classic-like; Ehlers-Danlos syndrome due to tenascin-X deficiency
Parent terms: is a autosomal recessive disease; is a Ehlers-Danlos syndrome
